# GO0002020 protease binding

Organism: Homo sapiens
Source: miEAA, miRWalk GO mature

microRNAs (134):
- hsa-let-7a-5p
- hsa-let-7b-5p
- hsa-let-7e-5p
- hsa-miR-1-3p
- hsa-miR-100-5p
- hsa-miR-103a-3p
- hsa-miR-106b-5p
- hsa-miR-10a-5p
- hsa-miR-10b-5p
- hsa-miR-122-5p
- hsa-miR-1226-3p
- hsa-miR-124-3p
- hsa-miR-1245a
- hsa-miR-125a-5p
- hsa-miR-125b-2-3p
- hsa-miR-125b-5p
- hsa-miR-128-3p
- hsa-miR-1285-3p
- hsa-miR-1296-5p
- hsa-miR-130b-3p
- hsa-miR-130b-5p
- hsa-miR-136-5p
- hsa-miR-138-5p
- hsa-miR-143-3p
- hsa-miR-145-5p
- hsa-miR-146a-5p
- hsa-miR-146b-5p
- hsa-miR-148a-3p
- hsa-miR-148b-3p
- hsa-miR-149-5p
- hsa-miR-150-5p
- hsa-miR-153-3p
- hsa-miR-155-5p
- hsa-miR-15a-5p
- hsa-miR-15b-5p
- hsa-miR-16-5p
- hsa-miR-17-3p
- hsa-miR-17-5p
- hsa-miR-181a-5p
- hsa-miR-181b-5p
- hsa-miR-181c-5p
- hsa-miR-181d-5p
- hsa-miR-182-5p
- hsa-miR-183-5p
- hsa-miR-186-5p
- hsa-miR-18a-3p
- hsa-miR-18a-5p
- hsa-miR-192-5p
- hsa-miR-193b-3p
- hsa-miR-195-5p
- hsa-miR-196b-5p
- hsa-miR-197-3p
- hsa-miR-19a-3p
- hsa-miR-19b-3p
- hsa-miR-200b-3p
- hsa-miR-200c-3p
- hsa-miR-203a-3p
- hsa-miR-204-5p
- hsa-miR-20a-5p
- hsa-miR-21-5p
- hsa-miR-214-3p
- hsa-miR-215-5p
- hsa-miR-22-3p
- hsa-miR-221-3p
- hsa-miR-222-3p
- hsa-miR-24-2-5p
- hsa-miR-24-3p
- hsa-miR-25-3p
- hsa-miR-26a-5p
- hsa-miR-26b-5p
- hsa-miR-27a-3p
- hsa-miR-296-3p
- hsa-miR-296-5p
- hsa-miR-29a-3p
- hsa-miR-29b-3p
- hsa-miR-29c-3p
- hsa-miR-301a-3p
- hsa-miR-30c-2-3p
- hsa-miR-30c-5p
- hsa-miR-30d-5p
- hsa-miR-320a-3p
- hsa-miR-324-3p
- hsa-miR-324-5p
- hsa-miR-326
- hsa-miR-328-3p
- hsa-miR-330-5p
- hsa-miR-331-3p
- hsa-miR-335-5p
- hsa-miR-339-5p
- hsa-miR-33a-5p
- hsa-miR-340-5p
- hsa-miR-34a-5p
- hsa-miR-34b-3p
- hsa-miR-34b-5p
- hsa-miR-34c-5p
- hsa-miR-361-5p
- hsa-miR-365a-3p
- hsa-miR-375-3p
- hsa-miR-378a-3p
- hsa-miR-378a-5p
- hsa-miR-380-5p
- hsa-miR-423-3p
- hsa-miR-423-5p
- hsa-miR-425-3p
- hsa-miR-429
- hsa-miR-449a
- hsa-miR-451a
- hsa-miR-454-3p
- hsa-miR-484
- hsa-miR-485-5p
- hsa-miR-504-5p
- hsa-miR-505-3p
- hsa-miR-505-5p
- hsa-miR-605-5p
- hsa-miR-608
- hsa-miR-612
- hsa-miR-615-3p
- hsa-miR-630
- hsa-miR-652-3p
- hsa-miR-7-5p
- hsa-miR-744-5p
- hsa-miR-769-3p
- hsa-miR-769-5p
- hsa-miR-877-3p
- hsa-miR-877-5p
- hsa-miR-9-3p
- hsa-miR-92a-3p
- hsa-miR-92b-3p
- hsa-miR-93-3p
- hsa-miR-93-5p
- hsa-miR-940
- hsa-miR-96-5p
- hsa-miR-98-5p
- hsa-miR-99a-5p
